Gene list: GOBP_CD8_POSITIVE_ALPHA_BETA_T_CELL_ACTIVATION
Species: Homo sapiens
Database: MSigDB 2026.2.Hs, GO biological process
Description: CD8-positive, alpha-beta T cell activation
Exact source: GO:0036037

Members (38):
CBFB, CD274, CLEC4A, CRTAM, DAPL1, EOMES, HFE, HLA-A, HLA-E, IRF1, LILRB1, LILRB4, MAPK8IP1, NCKAP1L, PSMA1, PSMA2, PSMA3, PSMA4, PSMA5, PSMA6, PSMA7, PSMB1, PSMB10, PSMB11, PSMB2,
PSMB3, PSMB4, PSMB9, RUNX1, RUNX3, SH3RF1, SLC4A2, SOCS1, TNFSF8, TOX, VSIR, XCL1, ZBTB7B
